Structure: pectoral fin actinotrichium
Species: Danio rerio
Database: Alliance of Genome Resources curated wild-type expression
Description: Actinotrichium that is part of the pectoral fin.
Identifier: ZFA:0005545
Parent terms: is a anatomical entity; is a actinotrichium; part of pectoral fin skeleton
Aspect: zebrafish anatomy

Genes expressed here (2):
- and1 (actinodin1): (Larval:Protruding-mouth, RNA in situ) PMID:20574421
- gnav1 (guanine nucleotide binding protein (G protein) alpha v1): (Larval:Protruding-mouth, RNA in situ) PMID:38727814
